# BHLHE41 (basic helix-loop-helix family member e41)

Organism: Homo sapiens
Source: ChEA3, GTEx co-expression library
Content: the 300 genes whose expression follows the factor's most closely across GTEx samples

Co-expressed genes (300):
FMNL2, PACS2, FEZ1, SEPTIN8, KLHL32, SIRT2, MVB12B, CNTNAP4, TRIM2, SLAIN1, GFAP, MEGF10, COLGALT2, PLEKHB1, MAP6D1, DPYSL5, NACAD, IGIP, APLP1, ST18, NKAIN2, LANCL1, MBP, FSD1L, SERINC1,
MOG, PLP1, COA5, TMEM144, CARNS1, CNTN2, CLASP2, MTURN, TMEM151A, GRID1, CLDND1, PEA15, MAPRE2, STMN4, SPOCK3, GPR62, ERMN, PRRG1, WWOX, GPM6B, ENOPH1, AGPAT4, TARS3, MAG, LRP1B,
PTPRD, DBNDD2, PAQR6, MOBP, FAM168A, BDNF-AS, JAKMIP3, DTNB, HAPLN2, SLC48A1, KCNJ10, C12orf76, HDHD2, GPRC5B, GDF1, RFTN2, ZNF664, NKX2-2, NIPA1, TSR2, QKI, LDLRAD4, NORAD, RABEP1, SYNJ2,
ANKRD40, TMEFF1, AMER2, ABCA2, PEX5L, DDHD2, RUFY3, SVIP, DTNA, FAM219A, IL17D, LINC00609, FAHD2CP, PKP4, ARHGAP21, TBC1D12, CORO2B, HINT3, NALCN, TTYH2, LMCD1-AS1, ACYP2, TCEAL7, LLGL1, RPRD1A,
BCAS1, DPYSL2, UGT8, KIF6, KIAA0408, VAPB, ANKS1B, ZNF680, LINC03122, WDFY3-AS2, C18orf32, NKX6-2, ZNF536, FAM13C, SCD5, KIF1B, SAP18, PAAF1, JUN-DT, GABARAPL2, FAM181B, GPR37, WSCD1, MTSS2, CNDP1,
TULP4, CNP, SEC14L5, PXK, OTUD6B-AS1, GET1, BEX4, S100B, CHADL, MAGI2, LGI3, PDE6B, DSCAML1, LINC01630, MARCKSL1, RUFY2, RAPGEF5, SYT11, CTNNA3, SKP1, PAQR4, TUBA1A, ZFYVE16, GALNT13, PHACTR3,
CDK18, DNAJC6, SLC5A11, PAQR8, MAP4, SCOC, SEPTIN4, FGF1, DYNLL2, OSBPL1A, TTLL7, LINC01285, QDPR, PHYHIPL, LINC02044, PCDH9, LINC01102, LHPP, ZNF853, RAB40B, CDH20, NIPAL3, PRR18, RNF170, PACC1,
ANKRD46, MRFAP1, LINC01877, EDIL3, SYT9, DNM3, LINC01445, AKTIP, CASD1, GJC2, CIPC, TP53INP2, RNF220, FAM171A1, ZMYND11, JAKMIP2, MAP7, ROM1, MPP2, DNER, RBSN, NTPCR, GCSH, FAM47E, FBXW11,
CA14, MTCL3, MTMR7, ATP8A1, ANLN, PRTFDC1, LINC00641, ZCRB1, DNAJB2, SPAG9, POU3F3, FRMD5, TMEM235, TBCB, MTMR10, PIP4K2A, SHTN1, APBB1, VBP1, WASF3, NPAS3, OMG, YWHAE, LIMCH1, POU3F2,
AMOT, OLIG2, NUCKS1, FAM169A, PPP2CB, CHIC1, SYNDIG1, FAM120C, SLCO1A2, GDAP1, SMIM13, DYNC1LI2, ARHGAP22, PRKACB, PPP1R3F, NIFK-AS1, STOX2, TPPP, ASPHD1, TLCD5, TRAF7, OR2L13, NCAM1, TMEM278, HMGCLL1,
OLIG1, SLC24A2, ACBD5, FBXO2, PMP2, SANBR, DHX8, VSTM2B, NTM-AS1, NDRG2, FAM131B, HDDC2, TERF2IP, STAT6, HCN2, CCP110, LIX1, GRIK4, SOX8, ATG4C, LRRC4B, ADARB2, OCIAD1, CLIP2, CCDC13-AS1,
IGSF8, C10orf90, SKA2, PLA2G4C, LARP6, CADM2, CASC2, MDGA2, SNHG33, ZDHHC17, TRAK2, GMFB, NGRN, EFR3B, ADORA1, ATP9A, MED29, PFN2, SEPTIN7, SALL2, KIDINS220, LMBRD1, DCLK2, LIFR-AS1, SCAMP1
